Transcription factor: ZNF385A (zinc finger protein 385A)
Species: Homo sapiens
Database: ChEA3 tissue library, innate immunity
Content: genes co-expressed with the factor in samples of this tissue

Co-expressed genes (300):
SLC29A3, TMEM127, GUSB, TSPAN17, ZYX, SLC15A3, ATP6AP1, MYO1F, IQSEC2, ANXA11, USF2, CLCN7, PEX14, ATP6V0C, ALDH3B1, KCNAB2, CLPTM1, GALNT6, GALNS, IQSEC1, GBA1, SGSH, GPR108, SLC8B1, PC,
SMPD1, TNFSF12, WDTC1, MINDY1, ABCD1, SLC26A11, SLC38A12, MTX1, ANGEL1, ITGAX, PGAP6, MAN2B1, WBP2, MAN2B2, ARAP1, SLC49A3, LAPTM5, UBTD1, GAL, MBOAT7, ARRB2, FOXO4, CDK18, SLAMF9, DEXI,
NECTIN4, OSCAR, MFSD12, RFNG, KLK4, IL17RA, RNPEPL1, RIN3, SPOCD1, RSPH3, MYO9B, NACC1, ABHD8, MAP3K11, C2CD2L, MGAT1, SORBS3, TMEM164, TCIRG1, LIMK1, ABCC3, HMG20B, SIRPA, ADCY3, ITPK1,
ST14, CYSTM1, CDIPT, MRAS, YPEL4, CAMTA2, KIAA0930, WASF2, G6PD, INPPL1, CXCL16, KCP, PLXND1, ATOSB, SLC9A1, GAA, CLN3, HM13, CD68, GM2A, MEP1A, CTSD, PXN, CTDNEP1, SIGLEC15,
LRP10, GGA1, FKBP15, TMEM114, PLEKHM1, TMBIM1, RP11-309L24.4, SLC37A2, PLD3, SPI1, ITGA3, MAP4K2, CDH23, SHB, UNC13D, COL8A2, DGKZ, CSTB, TIE1, SIPA1, GMIP, PLBD2, PIP5K1C, AC090498.1, TESK1,
GLB1, SLC27A1, TMEM63A, SH3BP2, SLC48A1, TGFB1, AP5B1, PRKACA, PPDPF, BRI3, VWA5A, SCAMP4, RAPGEF3, GPSM3, TNS1, LSP1, RAC2, PLCB2, ZNF219, ITGB2, CNIH3, TBC1D2, FGR, CHI3L1, CORO1B,
WAS, VEGFB, TRPV2, AGPAT2, STAC3, RHOBTB2, NCSTN, CHIT1, KIAA2013, TPCN2, SIGLEC7, GGT1, AVPI1, SPINT1, STARD3, SNX33, ASPHD1, RAPGEF1, CTSA, SDS, RP11-807H22.6, YPEL3, MAPK3, DOK3, LASP1,
CPT2, MAPK13, NATD1, SULT1C2, ZBTB47, ABR, ATP6V1E1, LGALS9, PECAM1, AC007192.4, AFAP1L1, RAB1B, LZTS2, GRN, GPAT2, SH3BP1, HPCAL1, OTUB2, VWF, APOC1, CHCHD10, CTC-435M10.3, AMZ1, ATP6V1F, DEF8,
ZNF438, FAM20C, OXER1, HAGH, ATG13, TFEB, FKBP8, SFXN3, MARK2, HAAO, FCMR, GJA5, ADCY4, CC2D1A, RNPEP, PLEKHM2, DNASE2B, ZBTB7B, HAVCR2, ACP5, GHDC, SLC4A2, PWWP2B, TPP1, ACOT2,
EML3, PNPLA6, NLRX1, B3GNT8, EDEM2, ACP2, USP2, RRAS, HCFC1R1, TYROBP, LOC102723475, MBD2, EMILIN2, HEXA, SACK1H, APOBR, ST6GALNAC6, TFE3, NAGLU, PI4KA, NRROS, ACADS, HSD3B7, PDE4A, MR1,
KCNA10, FAM78A, PCARE, KANK4, M1AP, SLC38A7, RPS6KA1, KEL, LRPAP1, SLC67A1-AS, VSIG10L, PNKD, RTN4R, SPNS1, TMEM94, VAC14, TMEM91, SZRD1, OVOL1, BBLN, ZDHHC3, PILRA, NFAM1, CAMKK1, CYB5R1,
ZMYND15, PHLDA3, PHAF1, DNM2, GSTM4, TLN1, SPATA20, CTSS, NEU1, DUSP13B, ILRUN, PACSIN2, ATP6V0D1, NUCB1, TEX261, PI4K2A, FHIP2B, POLD4, TPRG1L, SPATA12, IGHMBP2, NCKAP5L, DNASE2, LDLRAP1, UBE2M
